duplication of thumb phalanx
Homo sapiens, Harmonizome dataset HPO Gene-Disease Associations

Complete or partial duplication of the phalanges of the thumb. Depending on the severity, the appearance on x-ray can vary from a notched phalanx (the duplicated bone is almost completely fused with the phalanx), a partially fused appearance of the two bones (bifid), two separate bones appearing side to side, or completely duplicated phalanges (proximal and distal phalanx of the thumb and/or 1st metacarpal). In contrast to the phalanges of the digits 2-5 (proximal, middle and distal), the proximal phalanx of the thumb is embryologically equivalent to the middle phalanges of the other digits, whereas the first metacarpal is embryologically of phalangeal origin and as such equivalent to the proximal phalanges of the other digits. (Human Phenotype Ontology, HP_0009942)

Link: http://compbio.charite.de/hpoweb/showterm?id=HP:0009942
Set type: phenotype
Association: gene-phenotype associations by mapping disease genes to disease phenotypes
Measurement: association by data aggregation

Genes (14):
- CANT1 (calcium activated nucleotidase 1)
- FGFR3 (fibroblast growth factor receptor 3)
- FGFR2 (fibroblast growth factor receptor 2)
- RPS19 (ribosomal protein S19)
- FANCE (FA complementation group E)
- FANCA (FA complementation group A)
- LMBR1 (limb development membrane protein 1)
- FANCC (FA complementation group C)
- SALL1 (spalt like transcription factor 1)
- TBX5 (T-box transcription factor 5)
- KIF7 (kinesin family member 7)
- FGF10 (fibroblast growth factor 10)
- RAB23 (RAB23, member RAS oncogene family)
- FANCD2 (FA complementation group D2)
